extrahepatic bile duct carcinoma
Saccharomyces cerevisiae S288C, Alliance of Genome Resources disease annotations

A cholangiocarcinoma that arises from the extrahepatic bile ducts.

Identifier: DOID:4682
Synonyms: carcinoma of extrahepatic bile duct; extrahepatic bile duct cancer
Parent terms: is a cholangiocarcinoma
Child terms with annotated genes: extrahepatic bile duct adenocarcinoma (3)
Evidence codes: IEA electronic annotation

Associated genes (1):
- CRM1 (exportin CRM1): marker via orthology, IEA based on XPO1 (Hsa)

Further genes annotated to more specific terms (3):
- MUP1 (Mup1p)
- RSC1 (RSC subunit protein RSC1)
- RSC2 (Rsc2p)
